Cell type: Neutrophils, Brain
Species: Mus musculus
Database: singleCellBase
Papers: Single-cell transcriptomic profiling of the aging Mouse brain | Stem-cell-derived human microglia transplanted in mouse brain to study human disease
Tissue: Brain

Markers, PMID 31551601 (2):
- Cd44 (CD44 antigen)
- S100a9 (S100 calcium binding protein A9 (calgranulin B))

Markers, PMID 31659342 (1):
- Ccrl2 (C-C motif chemokine receptor-like 2)
